# protein localization to Golgi apparatus

Organism: Saccharomyces cerevisiae S288C
Source: Gene Ontology annotations
Aspect: biological process
Evidence codes: IBA biological aspect of ancestor; IEA electronic annotation; IMP mutant phenotype

A process in which a protein is transported to, or maintained in, a location within the Golgi apparatus.

Genes annotated directly (6):
- IRE1 (bifunctional endoribonuclease/protein kinase IRE1): involved in, IMP (has input ARL1) PMID:26966233; IMP (has input IMH1) PMID:26966233
- VPS74 (Vps74p): involved in, IEA
- ARL1 (Arf family GTPase ARL1): involved in, IMP (has input ARL1; has input IMH1) PMID:26966233
- ARL3 (Arf family GTPase ARL3): involved in, IMP (has input IMH1) PMID:12620189; IMP (has input ARL1; has input IMH1) PMID:26966233; IBA
- SYT1 (Arf family guanine nucleotide exchange factor SYT1): involved in, IMP (has input IMH1) PMID:26966233
- SYS1 (Sys1p): involved in, IMP PMID:15077113; IMP PMID:15077114; IBA

Further genes annotated to more specific terms (15):
ARF1, BRE5, DID4, OXR1, PEP8, SVP26, UBP3, VPS1, VPS13, VPS15, VPS27, VPS35, VPS36, VPS4, VPS5

Identifier: GO:0034067
Synonyms: protein localisation in Golgi apparatus; protein localization in Golgi apparatus
Parent terms: is a protein localization to organelle
Child terms with annotated genes: protein retention in Golgi apparatus (15); protein localization to Golgi membrane (1)
